Organism: Homo sapiens
Source: miEAA, NPInter mature

microRNAs (14):
- hsa-miR-124-3p
- hsa-miR-1243
- hsa-miR-1299
- hsa-miR-1910-5p
- hsa-miR-340-3p
- hsa-miR-342-3p
- hsa-miR-4269
- hsa-miR-433-3p
- hsa-miR-455-3p
- hsa-miR-506-3p
- hsa-miR-582-3p
- hsa-miR-619-3p
- hsa-miR-875-3p
- hsa-miR-96-3p

microRNA set: XPOT
